Organism: Homo sapiens
Source: ChEA3 tissue library, upper GI
Content: genes co-expressed with the factor in samples of this tissue

Co-expressed genes (300):
CADPS, SYT14, OSBPL6, ARHGEF26, WIPF3, SLC13A5, SLC2A4, SHOX, NTNG1, PTEN, NR6A1, TTC39C, TPH1, TRIM41, PCDHGA10, RP11-628J14.1, ZBTB20, RP5-994D16.11, SPATA4, PLD5, GRIN2A, PCNX2, SLC3A1, MIXL1, SLC60A2P1,
GCNT4, RIC8B, ARID3A, RP11-179A10.2, PPARA, ME2, SLC30A7, RP11-93O17.2, RP11-617J18.1, BICC1, PLEKHA3, MYOG, ZNF26, ZNF268, FADS3, SCIN, GTF2IP13, CTD-2299E8.1, PPM1N, SRGAP1, PCDHB1, SULT1A1, SCYL3, ADAM17, AC006509.7,
PRCP, SPATA17, CDIN1, PLCE1, RP11-154D6.2, ADH6, SLITRK2, RIC3, OR9Q1, MSR1, SINHCAFP3, ANKRD1, COX7B, TULP4, SIX3, RP11-484L7.1, ZNF426, TMEM106B, GABBR2, PRRG3, UGT2B11, APOOL, GPM6A, ZNF70, USP8,
LCMT2, RP11-38O23.4, EYA1, HMGN1P14, DCD, RP11-354K4.1, GBP1P1, RIT1, GSTM3, SOCS2, FGF12, SDC3, RP11-229P13.2, TRABD2A, FGF8, SLX4IP, PLA2G4C, MIA2, CRB1, BAP1, TTC19, HS3ST1, ZNF414, NKX3-1, DPP6,
UBE2W, WDR43, CPEB1, HS3ST3B1, NABP1, RDH11, RP5-928E24.4, LRTM1, SENP7, CCNI2, SEZ6, GIGYF1, HTATSF1P1, RP11-217O12.1, CACNA1A, PGBD4, BTBD7P1, RP11-325O24.5, MACC1, CDH6, GJD2, SOX11, ATAD3C, PARD6B, RP11-290O12.1,
RP13-93L13.2, ZNHIT1, ZNF397, NOG, KLLN, MIMS1, ESRRB, EEF1A1P31, ZNF280B, AC000367.1, TNRC6B, CARD8, RPS3AP46, MIX23, SENP5, GMFB, RNASEH2B, CAMK2B, RP11-694O4.1, NPM1P40, HEPACAM, INPP5F, B3GAT2, RPSAP48, AVL9,
ASB8, ACVR2A, DNMT3A, KAT7, SHH, PLA2R1, MAFF, FOXP1, RNF152, ZNF100, RP11-480O10.2, MTO1, TIMM50, NMD3, SRSF6, KLHL34, TTLL5, RP11-334E6.2, UBXN6, TFDP2, CA14, ERCC4, CTD-2062F14.2, KIAA1210, BMPR1B,
GDPGP1, ZNF83, USF1, MMAB, FAM107A, LLNLF-187D8.1, RP11-24B13.2, CNNM2, TBC1D7, REX1BD, SLITRK4, CNTLN, RGS12, IREB2, TTC28, BCDIN3D, PIAS2, YIPF4, NAALADL2, DMWD, KCNJ3, CHST12, PAX5, ATP5F1A, ZNF688,
PCDHA5, DSEL, RBM22P2, TMEM144, HIF3A, ANK3, AC008810.1, AL135745.1, CHMP3, ARID5B, ZNF7, ZNF557, CPB1, CNKSR2, BTN3A2, RAD54L2, EMX2, LRRC37A, MRPL42, NEUROD2, LMO3, EFR3B, SCAND2P, MAEA, LMOD3,
ZNF121, TMTC3, IRF2BPL, RAD52, AC109486.1, RP11-113I24.1, SRGAP2B, MAB21L3, RPGRIP1, MED19, FAM124A, L2HGDH, EMP2, TOX4, PRRT2, ZNF302, BZW1, MLLT3, IL5RA, MTHFD2P1, PDGFA, BROX, GPR85, BTBD9, RP3-455H14.1,
CNOT6L, DAAM1, MON1B, NCALD, CICP27, CNOT7, MAST4, RPS14P4, TNFRSF13C, RP4-569D19.5, ADAM12, MIER1, USP27X, HNRNPA1P54, DCUN1D3, KANK1, SENP2, CHST5, BRWD1, GTF2H5, TTC39B, PTGIR, NDUFB2, ACVR2B, UBE2D4,
WNT3, SFI1, RPF2P1, DBN1, DPPA4, SAMD3, ASTN2, ZSWIM1, PDK1, MT-ND6, SLC24A2, RP11-350G24.2, RP11-358L22.2, PPM1K, SLC25A48, RP11-451G4.2, UBTFL9, FBXO33, MARCHF6, CD47, SCUBE1, AC004386.4, RHOXF2B, SUZ12P1, KB-1980E6.2

Transcription factor: BACH2 (BACH transcriptional regulator 2)
